# FOXP3 (forkhead box P3)

Organism: Homo sapiens
Source: ChEA3 tissue library, fibroblast
Content: genes co-expressed with the factor in samples of this tissue

Co-expressed genes (300):
ZNF602P, HMGB1P20, RP11-90H3.2, RP11-330M2.4, LILRA4, CHTOP, RP11-124L9.2, RP11-700P18.2, RP11-172F4.2, GPATCH4, RFXAP, ROS1, RP11-552F3.12, GSTM5, CKS1BP3, AC104306.1, RP11-425L10.1, BAIAP3, RPS19P3, HMGB1P5, TMEM156, WBP11P1, RP11-65E22.2, ZNF44, FBXO40,
SUSD1, CIAO3, CTB-47B11.1, TTF2, TBC1D3I, RPL5P22, SNX31, CLCN2, PTMA, TMEM236, RPL5P29, PPIAP29, RPL7P11, EEF1DP5, HSFY1, PROM2, ZNF589, GPS2, CTC-559E9.6, HSP90AB2P, LRTM2, RAB13, HMGN2P46, SLC24A5, HOXA3,
RP11-643G16.4, IFT22, UBOX5, RPL5P5, TMT1A, RHOXF2, FAM86JP, SKINT1L, PI4KAP2, ENPP3, CENPW, RP4-800G7.2, PIK3CD, CASP14, TOMM40, WDR13, ITK, B4GALT2, ATF4P3, GSPT1, DFFB, LY75, G2E3, HMGB1P11, NCLN,
YLPM1, MYL6B, ZNF428, SEPTIN7P2, ZNF649, RPS4XP5, CCR6, DLX3, PDCD7, ARSA, SEC61A2, MORN3, SETDB2, RPL23P2, SPATA31C1, TCEAL6, RP11-603J24.9, RRAD, UBAP1L, NFATC3, N4BP1, ANAPC1P1, PI4KAP1, PSMC5, DIXDC1,
YBX1P1, ANP32B, RNF121, PRKAR2A, DDT, AKR1D1, EMC3-AS1, MTND4P35, SEPTIN7P7, CTD-2554C21.2, FAM197Y7, FAM197Y3, UBR7, RPP21, RAET1E, CBX3P9, GABPB2, TMEM53, RP11-364B6.2, RAB4B, RP11-444E17.6, PHOX2A, ZMYND10, SPRYD4, MED30,
FAR2P3, ASB16, CHRNB1, CTSLP2, CYGB, YBX1P10, HMGN1P10, MOCS1, EID2, NRF1, SNRPFP1, AC073065.3, LSM7, TMC2, NUDT9, IFT57, CALR, DYNC2I1, RPS27A, DENND6B, CTD-2026D20.3, RPS7P11, ACSBG1, RP11-288H12.3, AACS,
GPR83, ZNF696, FBXW12, RECQL, TMEM223, DNAH3, TXNL4A, SPOP, VPS8, FGFR1OP2, CANT1, ESYT3, SMIM10L1, TPCN2, CIBAR1P2, MTMR4, IFT122, TYW3, PFN1P1, ANKRD7, HYKK, APCDD1L, SIKE1, SLC13A4, CTBP2,
BATF3, APOBEC3A, CFAP54, COX19, ZNF253, GINS3, CFAP206, CTC-479C5.12, NACA4P, KLHL34, METTL2B, PGRMC2, ATP6AP1L, WDR97, ITGB1BP1, AOC3, RP11-331G2.6, H2BC6, RPL21P135, TRPV3, FFAR4, ARMC10, CHMP4C, MPP4, NPIPA1,
SARAF, UBE2R2, LMOD1, FRA10AC1, HS3ST3A1, PDE11A, SNX15, SIRPB2, HOMEZ, ABCA11P, COX20, CEP126, SCN7A, DNAJC25, SMYD4, VPS39, RNF8, VENTXP4, ZSCAN5A, TTYH1, ARHGEF38, NFATC4, NFKBIE, MTND4P24, CTD-3088G3.8,
LRG1, VDAC1P4, RAD51C, TMPRSS4, ISLR2, ZNF875, SIGLEC14, RCSD1, GAPDHP72, GRK4, PLEKHH3, RP13-130D24.1, KLRG1, CCDC27, MXD3, TLR2, DNAH17, NOC3L, ZC3H12B, DHX35, SLC44A3-AS1, ZNF396, FAM221A, BRD4, DBF4B,
TCEAL4, PLEKHA3, LRP2BP, RP11-347C12.3, MILR1, RP11-346I3.2, CYP4F11, CCNQ, ISY1, TNK1, EMG1, CNTLN, NUGGC, RP11-390M11.1, MACROD2, POC1B, DNAAF6, NFXL1, ZMAT2, SRGAP3, PRORSD1P, GFOD2, RDH13, ARL17B, MYOCD,
PTMAP5, RNF41, CMB9-22P13.1, KCTD10, TTC17, ELAVL2, BLOC1S5, C21orf58, RRN3P1, SNIP1, LAMB4, CRYZL1, CEP70, RPL17P50, KCTD17, ZNF714, EXOSC6, DDTL, IMMT, RP11-762H8.2, FADS1, MICU2, ZNF620, CNTD1, ATP5MJ
